# progressive ataxia absent speech neurodevelopmental disorder with poor growth and dysmorphic facies

Organism: Mus musculus
Source: Alliance of Genome Resources disease annotations
Evidence codes: IEA electronic annotation

A syndrome characterized by dysmorphic facies, delayed motor development with ataxic or spastic gait, impaired intellectual development with absent speech, and poor overall growth, including microcephaly and short stature,  that has material basis in homozygous mutation in the SEL1L gene on chromosome 14q31.

Associated genes (1):
- Sel1l (sel-1 suppressor of lin-12-like (C. elegans)): implicated via orthology, IEA based on SEL1L (Hsa)

Identifier: DOID:0070813
Synonyms: NEDGSAF
Parent terms: is a autosomal recessive disease; is a syndrome; is a Facies; is a Ataxia; is a speech disorder
